Relations of Homo sapiens DLEU1 in curated interaction databases, through Pathway Commons

DLEU1 interacts with ABCD4 (IntAct/BioGRID/HPRD) [PMID 16169070]; ABCF3 (IntAct/BioGRID/HPRD) [PMID 16169070]; ARL8B (IntAct/HPRD) [PMID 16169070]; CCDC90B (IntAct/BioGRID/HPRD) [PMID 16169070]; CEP126 (IntAct/BioGRID/HPRD) [PMID 16169070]; COPS6 (IntAct/BioGRID/HPRD) [PMID 16169070]; EEF1A1 (IntAct/BioGRID/HPRD) [PMID 16169070]; EEF1G (IntAct/BioGRID/HPRD) [PMID 16169070]; GDF9 (IntAct/BioGRID/HPRD) [PMID 16169070]; GOPC (BioGRID) [PMID 21516116]; KAT5 (IntAct/BioGRID/HPRD) [PMID 16169070]; MED31 (IntAct/BioGRID/HPRD) [PMID 16169070]; PSMA1 (IntAct/BioGRID/HPRD) [PMID 16169070]; SETDB1 (IntAct/BioGRID/HPRD) [PMID 16169070]; SHMT1 (IntAct/BioGRID/HPRD) [PMID 16169070]; TLE1 (IntAct/BioGRID/HPRD) [PMID 16169070]; TP53 (IntAct/BioGRID/HPRD) [PMID 16169070]; TUBB2A (IntAct) [PMID 16169070]; TUBB4B (BioGRID/HPRD) [PMID 16169070]; UBR1 (IntAct/BioGRID/HPRD) [PMID 16169070]; UTP14A (IntAct/BioGRID/HPRD) [PMID 16169070].